recurrent hypersomnia
Homo sapiens, Alliance of Genome Resources disease annotations

A sleep disorder that involves recurring bouts of excessive amounts of sleepiness.

Identifier: DOID:8619
Synonyms: disorders of excessive somnolence; DOES (Disorders of Excessive Somnolence); Excessive Somnolence Disorder; excessive somnolence disorders; Hypersomnia; Hypersomnias
Parent terms: is a Intrinsic Sleep Disorders
Child terms with annotated genes: narcolepsy (11)
Evidence codes: IAGP association of genotype and phenotype

Associated genes (3):
- CHKB (choline kinase beta): implicated, IAGP PMID:19404393
- HLA-DQB1 (major histocompatibility complex, class II, DQ beta 1): implicated, IAGP PMID:19927159
- HLA-DRB1 (major histocompatibility complex, class II, DR beta 1): implicated, IAGP PMID:19927159

Further genes annotated to more specific terms (8):
- ATXN3 (ataxin 3)
- CD40LG (CD40 ligand)
- DNMT1 (DNA methyltransferase 1)
- HCRT (hypocretin neuropeptide precursor)
- HCRTR2 (hypocretin receptor 2)
- HLA-DPB1 (major histocompatibility complex, class II, DP beta 1)
- HLA-DQA1 (major histocompatibility complex, class II, DQ alpha 1)
- MOG (myelin oligodendrocyte glycoprotein)
